Organism: Mus musculus (genes given as human orthologs)
Source: Harmonizome dataset MPO Gene-Phenotype Associations
Set type: phenotype
Association: gene-phenotype associations from phenotyping studies of knockout mice
Measurement: association by various assays depending on phenotype

Genes (494):
GNAI2, CUX1, DAAM2, TNF, BTK, IL1R1, ICAM1, PLP1, MYO7A, SFTPA1, FUT2, AP3B1, ASTE1, TLR4, SNCA, IL10RA, ANTXR2, EIF2B2, IL10, VSIG4, IL6R, CCR4, GRB2, RELB, STAT2,
CFB, IFT80, LGALS3, LIF, LEPR, USP18, KHSRP, DUSP3, SAMHD1, LYST, SLAMF6, CARD9, HSF1, CLEC6A, FLT3, STING1, LCP1, DDIT3, SERPINB9, IL13RA1, NCAPH, PIK3CG, PPM1D, IL18, IRF7,
MMP8, IFNE, BATF2, ADAR, APOE, B2M, EIF2AK4, LTA, BPIFA1, SELE, IFIH1, SMPD1, NCOA3, CXCL16, CXCR2, RIGI, DUSP4, SPNS2, PUS7L, IL5RA, MARCHF5, CBLIF, CLEC4G, TLR1, MRC1,
CBX1, AIRE, BCL2L12, CCR2, STARD13, RNASEL, KCNJ8, PDCD1LG2, CYBA, HLA-G, SFN, C3, FCGR1A, HLA-DQB1, DUSP1, PML, TYROBP, CSF2, MBTPS1, CFTR, DGKZ, KIF1C, IFNB1, DAPP1, BCL10,
PLAUR, TRAF3IP3, ATP7A, FASLG, IFNAR1, GAB2, MBP, TRADD, PIGR, FCN1, CERT1, NFE2, MX1, ITGAM, CCR7, CXCL6, CFD, NFKBIA, HAMP, LRIG1, SCD, KLRK1, CBY1, TRAFD1, SARM1,
ARHGAP15, TPSAB1, IRF8, NOD2, RAB27A, TLR2, BST2, AIM2, IL1B, SDC1, SELENOP, GSK3A, IKBKE, CIITA, MARCO, MAP3K14, TNFRSF1B, SFTPD, TBK1, ARHGEF2, CD1D, CD81, IFIT1B, CLEC4E, CTSG,
PLEKHG1, SAMD9L, OLFM4, NOS3, CD274, DICER1, C1QA, FAS, VTCN1, CD40LG, SLPI, GSTA4, OTC, ASGR2, FGG, IL15, SELP, CLEC7A, NOS2, TYK2, NFKBIB, CEBPE, LTB, IL1RN, ITPKB,
CX3CR1, OTUD7B, SLAMF8, DLG2, IL25, CD4, VDR, CASP12, CRTAM, STAT1, GBP5, TAP1, CERK, MMP9, IL22RA1, PGLYRP1, MMP28, KIT, AHNAK, IL10RB, MYCL, CCL13, ATG16L1, IL34, FCMR,
BAHD1, SPTA1, CDH1, CD70, IL17RA, IRF4, CAPG, PGLYRP2, ANK1, TXK, AHR, CD40, KAT14, PTX3, MAP2K3, ITGB2, PTPN13, IL13, IFITM3, PTPN6, PRNP, LMNB2, FOXN1, UNC93B1, CHIT1,
CYLD, PTAFR, CAMP, LBP, IL3, NFKB2, MYD88, PRKCE, IL27RA, CEACAM1, CORO1A, ABL1, TP63, E2F4, STAT4, PDLIM2, IL33, HMOX1, CYBC1, XCR1, TNFSF10, TLR3, NFKB1, CXCL10, CHRNA3,
CHD7, IL4R, IL9, ADH5, TLR5, PRMT2, CSF3, MIR155, PIAS1, ANXA6, IFNGR1, OASL, CTNNB1, PILRA, ASGR1, CDKN2A, CCR5, RIPK2, FHIT, ITGB7, IL4, PLCG2, TREX1, DEFB1, CCL3L3,
FCGR2B, FOS, FLT3LG, IFNAR2, ITGAD, G6PC3, PLAC8, FGL2, DCLRE1A, APCS, MIER1, IL6ST, HLA-E, ADGRE5, RAPGEFL1, RNASEH2B, TP73, CD207, C5, MSR1, STX11, CFAP36, RGS16, CD36, AQP9,
ZBTB46, GUCY2C, IRF1, SLCO2B1, PRF1, ASH1L, WRN, USP21, RIF1, MUC5AC, ITGAX, TNFSF12, GLT8D2, GPC3, PKLR, PLAU, RETREG3, NFATC2IP, ENTPD7, RIPK4, IL17A, SOCS1, MIGA2, EBAG9, IL6,
ITK, IER3, APOBEC3B, FCER1G, GPR34, SPON2, MMP10, NCR1, CCR1, JAM3, JCHAIN, PLEKHM2, HNRNPD, GIT2, C4A, LY96, TECPR1, PLCB2, SLC11A1, REL, SLC29A3, CD14, CXCR3, CD200R1, CLEC4D,
DMD, CCR6, RHBDF2, NLRC4, MAVS, RAG2, CLEC10A, IL27, FBXO7, SIGLEC1, DCN, RASSF1, INPP1, GZMM, GBP2, TLR9, CSF2RB, UBD, MYSM1, BCL3, SPP1, MUC5B, PON2, OCA2, HLA-DMA,
CLIC4, TRPV3, TBXT, SERPINE1, HAVCR2, JDP2, MST1R, NR1H2, IRF3, STAT6, XPR1, SELENOK, GRN, PSME3, MAPKAPK2, TERF2IP, MPO, JAK3, SH2D1A, TIRAP, TICAM1, PILRB, FES, IFNGR2, TRPV2,
HPS5, SLAMF1, GBA2, CAV1, IKZF1, CD47, PYCARD, ATF2, PIK3R1, MDN1, EIF2AK2, S100A9, DTNBP1, AQP4, TIMP1, NR1H3, CD8A, ADPRH, CEBPB, TRPM2, PELI3, CD5L, EBI3, RAC2, TNFRSF10A,
IL17F, C5AR1, FPR1, RORC, TOM1L2, RETNLB, BCL2A1, CYBB, MMP3, UNC13D, CGAS, IRF5, TNFRSF1A, IL21R, CXCR4, MMP7, IFIT2, IL31RA, ADAMTS13, GBP3, IL5, CR2, ILF3, PEX3, CERS3,
IL12A, PSMB9, IGHM, MIF, IL12B, SPIB, ST6GAL1, ELANE, NCF1, CFH, IFNLR1, IL23A, KRT10, SLC16A2, LCN2, PADI4, CD44, KMT2E, IRAK4, KPTN, RASA4, IL17RE, BAZ1B, IFNG, UCP2,
IL2, DHX58, TBX21, SERPINB1, PTPRZ1, VWF, NLRX1, POU2AF1, GPR15, TPI1, IL22, IL17RB, BCL6, NCF4, AICDA, UMOD, ADCYAP1R1, DONSON, IRF9

Gene set: altered susceptibility to infection
a change in the likelihood that an organism will develop ill effects from a pathogenic invasion or from components of or toxins produced by pathogens (Mammalian Phenotype Ontology, MP_0001793)
Link: http://www.informatics.jax.org/searches/Phat.cgi?id=MP:0001793
